# KDM4A (part 2 of 4)

Organism: Homo sapiens
Source: Harmonizome dataset ENCODE Transcription Factor Targets
Set type: transcription factor
Association: target gene-transcription factor associations by binding of transcription factor near transcription start site of gene
Measurement: transcription factor DNA-binding by ChIP-seq

lysine (K)-specific demethylase 4A. This gene is a member of the Jumonji domain 2 (JMJD2) family and encodes a protein containing a JmjN domain, a JmjC domain, a JD2H domain, two TUDOR domains, and two PHD-type zinc fingers. This nuclear protein functions as a trimethylation-specific demethylase, converting specific trimethylated histone residues to the dimethylated form, and as a transcriptional repressor. [provided by RefSeq, Apr 2009] (NCBI Entrez Gene Database, 9682)

Genes, continued:
CSTF3, CSTPP1, CT62, CTAGE7P, CTBP1, CTBP1-DT, CTBP2, CTBS, CTC1, CTCF, CTDNEP1, CTDP1, CTDSP1, CTDSP2, CTDSPL, CTDSPL2, CTF1, CTH, CTHRC1, CTIF, CTNNA1, CTNNA2, CTNNAL1, CTNNB1, CTNNBIP1,
CTNNBL1, CTNND1, CTNND2, CTNS, CTPS1, CTPS2, CTR9, CTSA, CTSB, CTSC, CTSD, CTSH, CTSL, CTSL3P, CTSO, CTSV, CTSZ, CTTN, CTTNBP2, CTTNBP2NL, CTU1, CTU2, CTXN1, CTXN2, CUEDC2,
CUL1, CUL2, CUL3, CUL4A, CUL5, CUL7, CUL9, CUTA, CUTC, CUX1, CUX2, CUZD1, CWC15, CWC22, CWC25, CWC27, CWF19L1, CWF19L2, CWH43, CX3CL1, CXADR, CXCL1, CXCL12, CXCL14, CXCL16,
CXCL2, CXCL3, CXCL5, CXCL6, CXCR4, CXorf38, CXorf58, CXXC1, CXXC4, CXXC5, CYB561, CYB561A3, CYB561D1, CYB561D2, CYB5A, CYB5B, CYB5D1, CYB5D2, CYB5R1, CYB5R2, CYB5R3, CYB5R4, CYB5R5, CYBA, CYBC1,
CYBRD1, CYC1, CYCS, CYFIP1, CYFIP2, CYGB, CYLD, CYP11A1, CYP1A1, CYP1B1, CYP20A1, CYP24A1, CYP26A1, CYP26B1, CYP26C1, CYP27A1, CYP27B1, CYP2A13, CYP2A6, CYP2J2, CYP2R1, CYP2S1, CYP2U1, CYP39A1, CYP46A1,
CYP4V2, CYP4X1, CYP51A1, CYP7B1, CYREN, CYRIA, CYRIB, CYS1, CYSTM1, CYTH1, CYTH2, CYTH3, CYTL1, CYYR1, CZIB, D2HGDH, DAAM1, DAAM2, DAB1, DAB2, DAB2IP, DACH1, DACH2, DACT1, DACT2,
DACT3, DAD1, DAG1, DAGLA, DAGLB, DALRD3, DANCR, DAP, DAP3, DAPK1, DAPK2, DAPK3, DARS1, DARS2, DAW1, DAZAP1, DAZAP2, DBF4, DBF4B, DBH, DBI, DBIL5P, DBN1, DBNDD1, DBNDD2,
DBNL, DBP, DBR1, DBT, DBX1, DBX2, DCAF10, DCAF11, DCAF12, DCAF12L1, DCAF12L2, DCAF13, DCAF15, DCAF16, DCAF17, DCAF4, DCAF5, DCAF6, DCAF7, DCAF8, DCAKD, DCBLD1, DCBLD2, DCC, DCDC1,
DCHS1, DCHS2, DCK, DCLK1, DCLK2, DCLRE1A, DCLRE1B, DCLRE1C, DCP1A, DCP1B, DCP2, DCPH1, DCPS, DCTD, DCTN1, DCTN2, DCTN3, DCTN4, DCTN5, DCTN6, DCTPP1, DCUN1D1, DCUN1D2, DCUN1D3, DCUN1D4,
DCUN1D5, DCXR, DDA1, DDAH1, DDAH2, DDB1, DDB2, DDHD1, DDHD2, DDI2, DDIAS, DDIT3, DDIT4, DDIT4L, DDN, DDOST, DDR2, DDRGK1, DDX1, DDX10, DDX11, DDX11L2, DDX12P, DDX17, DDX18,
DDX19A, DDX19B, DDX20, DDX21, DDX23, DDX24, DDX25, DDX27, DDX28, DDX31, DDX39A, DDX39B, DDX3X, DDX3Y, DDX41, DDX42, DDX46, DDX47, DDX49, DDX5, DDX50, DDX51, DDX52, DDX54, DDX55,
DDX56, DDX59, DDX6, DDX60, DDX60L, DEAF1, DECR1, DECR2, DEDD, DEDD2, DEF6, DEF8, DEGS1, DEGS2, DEK, DELE1, DENND10, DENND10P1, DENND11, DENND1A, DENND1B, DENND2C, DENND3, DENND4A, DENND4B,
DENND5A, DENND5B, DENND6A, DENND6B, DENR, DEPDC1, DEPDC1B, DEPDC4, DEPDC5, DEPDC7, DEPTOR, DERA, DERL1, DERL2, DERL3, DES, DESI1, DESI2, DET1, DEUP1, DEXI, DFFA, DFFB, DGAT1, DGAT2,
DGCR2, DGCR5, DGCR6, DGCR6L, DGCR8, DGKA, DGKD, DGKE, DGKG, DGKH, DGKI, DGKK, DGKQ, DGKZ, DGLUCY, DGUOK, DHCR24, DHCR7, DHDDS, DHDH, DHFR, DHFR2, DHH, DHODH, DHPS,
DHRS1, DHRS11, DHRS12, DHRS13, DHRS3, DHRS4, DHRS4-AS1, DHRS4L1, DHRS4L2, DHRS7, DHRS7B, DHRSX, DHTKD1, DHX15, DHX29, DHX30, DHX33, DHX34, DHX35, DHX36, DHX37, DHX38, DHX40, DHX57, DHX8,
DHX9, DIABLO, DIAPH1, DIAPH2, DIAPH3, DICER1, DICER1-AS1, DIDO1, DIMT1, DIO3, DIP2A, DIP2B, DIP2C, DIPK1A, DIPK1B, DIPK1C, DIPK2A, DIRAS1, DIRAS2, DIRAS3, DIRC3, DIS3, DIS3L, DIS3L2, DISC1,
DISP1, DISP2, DISP3, DIXDC1, DKC1, DKFZP434A062, DKK1, DKK2, DKK3, DKKL1, DLAT, DLD, DLEC1, DLEU1, DLEU2, DLEU7, DLG1, DLG2, DLG3, DLG4, DLG5, DLGAP1, DLGAP5, DLK1, DLK2,
DLL1, DLL3, DLL4, DLST, DLX1, DLX2, DLX3, DLX4, DLX5, DLX6, DMAC2, DMAC2L, DMAP1, DMC1, DMKN, DMRT1, DMRT2, DMRT3, DMRTA1, DMRTA2, DMTF1, DMWD, DMXL1, DMXL2, DNA2,
DNAAF1, DNAAF11, DNAAF19, DNAAF2, DNAAF3, DNAAF4-CCPG1, DNAAF5, DNAAF6, DNAAF8, DNAAF9, DNAH1, DNAH10, DNAH11, DNAH12, DNAH14, DNAH3, DNAH6, DNAH7, DNAH8, DNAH9, DNAI1, DNAI2, DNAI7, DNAJA1, DNAJA2,
DNAJA3, DNAJA4, DNAJB1, DNAJB11, DNAJB12, DNAJB14, DNAJB2, DNAJB5, DNAJB6, DNAJB9, DNAJC1, DNAJC10, DNAJC11, DNAJC13, DNAJC14, DNAJC15, DNAJC16, DNAJC17, DNAJC18, DNAJC19, DNAJC2, DNAJC21, DNAJC22, DNAJC24, DNAJC25,
DNAJC25-GNG10, DNAJC27, DNAJC27-AS1, DNAJC28, DNAJC3, DNAJC30, DNAJC4, DNAJC5, DNAJC6, DNAJC7, DNAJC8, DNAJC9, DNAJC9-AS1, DNAL1, DNAL4, DNALI1, DNASE1L1, DNASE1L2, DNASE2, DND1, DNER, DNLZ, DNM1, DNM1L, DNM1P46,
DNM3, DNMBP, DNMT1, DNMT3A, DNMT3B, DNPEP, DNPH1, DNTTIP1, DNTTIP2, DOC2A, DOC2B, DOCK1, DOCK10, DOCK11, DOCK2, DOCK3, DOCK4, DOCK5, DOCK6, DOCK7, DOCK8, DOCK8-AS1, DOCK9, DOHH, DOK1,
DOK4, DOK5, DOK6, DOK7, DOLK, DOLPP1, DONSON, DOP1A, DORIP1, DOT1L, DPAGT1, DPCD, DPEP3, DPF1, DPF2, DPF3, DPH1, DPH2, DPH3, DPH5, DPH6, DPH7, DPM1, DPM2, DPM3,
DPP3, DPP4, DPP6, DPP7, DPP8, DPP9, DPPA4, DPY19L1, DPY19L2, DPY19L2P2, DPY19L2P3, DPY19L2P4, DPY19L3, DPY19L4, DPY30, DPYD, DPYSL2, DPYSL3, DPYSL4, DPYSL5, DR1, DRAM1, DRAM2, DRAP1, DRAXIN,
DRC1, DRC10, DRC11, DRC3, DRC4, DRC8, DRC9, DRD1, DRD2, DRD4, DRD5, DRG1, DRG2, DROSHA, DSC2, DSC3, DSCAM, DSCAML1, DSCC1, DSE, DSEL, DSG2, DSG3, DSN1, DSP,
DSTN, DSTYK, DTD1, DTD2, DTL, DTNA, DTNB, DTNBP1, DTWD1, DTWD2, DTX1, DTX3, DTX3L, DTX4, DTYMK, DUOX1, DUOX2, DUOXA1, DUOXA2, DUS1L, DUS2, DUS3L, DUS4L, DUSP1, DUSP10,
DUSP11, DUSP12, DUSP14, DUSP15, DUSP16, DUSP18, DUSP19, DUSP2, DUSP23, DUSP26, DUSP28, DUSP3, DUSP4, DUSP5, DUSP6, DUSP7, DUSP8, DUSP9, DUT, DVL1, DVL2, DVL3, DXO, DYDC1, DYDC2,
DYM, DYNC1H1, DYNC1I1, DYNC1I2, DYNC1LI1, DYNC1LI2, DYNC2H1, DYNC2LI1, DYNLL1, DYNLL2, DYNLRB1, DYNLRB2, DYNLT1, DYNLT3, DYRK1A, DYRK1B, DYRK2, DYRK3, DYSF, DZANK1, DZIP1, DZIP1L, DZIP3, E2F1, E2F2,
E2F3, E2F4, E2F5, E2F6, E2F7, E2F8, E4F1, EAF1, EAF2, EAPP, EARS2, EBAG9, EBF1, EBF2, EBF3, EBF4, EBNA1BP2, EBP, EBPL, ECD, ECE1, ECE2, ECEL1, ECEL1P2, ECH1,
ECHDC1, ECHDC2, ECHDC3, ECHS1, ECI1, ECI2, ECPAS, ECRG4, ECSIT, ECT2L, EDA, EDA2R, EDARADD, EDC3, EDC4, EDEM1, EDEM2, EDEM3, EDF1, EDIL3, EDN1, EDN3, EDNRA, EDRF1, EEA1,
EED, EEF1A1, EEF1A2, EEF1AKMT1, EEF1AKMT2, EEF1AKMT3, EEF1B2, EEF1D, EEF1DP3, EEF1E1, EEF1E1-BLOC1S5, EEF1G, EEF2, EEF2K, EEF2KMT, EEFSEC, EEIG1, EEIG2, EEPD1, EFCAB10, EFCAB11, EFCAB12, EFCAB13, EFCAB14, EFCAB6,
EFCAB7, EFCC1, EFEMP1, EFEMP2, EFHC1, EFHC2, EFHD1, EFHD2, EFL1, EFNA1, EFNA2, EFNA3, EFNA4, EFNA5, EFNB1, EFNB2, EFNB3, EFR3A, EFR3B, EFS, EFTUD2, EGFEM1P, EGFL6, EGFLAM, EGFR,
EGLN2, EGLN3, EGR1, EGR3, EGR4, EHBP1L1, EHD1, EHD2, EHD3, EHD4, EHHADH, EHMT1, EI24, EID1, EID2, EID2B, EID3, EIF1, EIF1AD, EIF1AX, EIF1AY, EIF1B, EIF2A, EIF2AK1, EIF2AK2,
EIF2AK3, EIF2AK4, EIF2B1, EIF2B2, EIF2B3, EIF2B4, EIF2B5, EIF2D, EIF2S1, EIF2S2, EIF2S3, EIF3A, EIF3B, EIF3D, EIF3E, EIF3F, EIF3G, EIF3H, EIF3I, EIF3J, EIF3K, EIF3L, EIF3M, EIF4A1, EIF4A2,
EIF4A3, EIF4B, EIF4E, EIF4E1B, EIF4E2, EIF4E3, EIF4EBP1, EIF4EBP2, EIF4EBP3, EIF4ENIF1, EIF4G1, EIF4G2, EIF4G3, EIF4H, EIF5, EIF5A, EIF5A2, EIF5B, EIF6, ELAC1, ELAC2, ELAPOR1, ELAPOR2, ELAVL1, ELAVL2,
ELAVL3, ELAVL4, ELF3, ELF4, ELFN2, ELK1, ELK3, ELK4, ELL, ELL2, ELL3, ELMO1, ELMO2, ELMO3, ELMOD1, ELMOD2, ELMOD3, ELN, ELOF1, ELOVL1, ELOVL2, ELOVL3, ELOVL4, ELOVL5, ELOVL6,
ELOVL7, ELP1, ELP2, ELP3, ELP4, ELP5, ELP6, EMB, EMBP1, EMC1, EMC10, EMC2, EMC3, EMC4, EMC6, EMC7, EMC8, EMC9, EMD, EME1, EME2, EMG1, EMID1, EMILIN2, EMILIN3,
EML1, EML2, EML3, EML4, EML5, EML6, EMP2, EMP3, EMSY, EMX1, EMX2, EMX2OS, EN2, ENAH, ENC1, ENDOD1, ENDOG, ENDOV, ENGASE, ENHO, ENKD1, ENKUR, ENO1, ENO1-AS1, ENO2,
ENO3, ENO4, ENOPH1, ENOSF1, ENOX1, ENOX2, ENPP1, ENPP2, ENPP4, ENPP5, ENSA, ENTPD2, ENTPD3, ENTPD3-AS1, ENTPD4, ENTPD5, ENTPD6, ENTPD7, ENTPD8, ENTREP1, ENTREP2, ENTREP3, ENY2, EOGT, EOLA1,
EOLA2, EOMES, EP300, EP400, EP400P1, EPAS1, EPB41, EPB41L2, EPB41L3, EPB41L4A, EPB41L4A-AS1, EPB41L4B, EPB41L5, EPC1, EPC2, EPCAM, EPCIP-AS1, EPDR1, EPG5, EPHA1, EPHA10, EPHA2, EPHA3, EPHA4, EPHA5,
EPHA6, EPHA7, EPHA8, EPHB1, EPHB2, EPHB3, EPHB4, EPHB6, EPHX1, EPHX2, EPHX3, EPHX4, EPM2A, EPM2AIP1, EPN1, EPN2, EPN3, EPO, EPOP, EPOR, EPRS1, EPS15, EPS15L1, EPS8, EPS8L2,
EPSTI1, ERAL1, ERAP1, ERAS, ERBB2, ERBB3, ERBB4, ERBIN, ERC1, ERC2, ERCC1, ERCC2, ERCC3, ERCC4, ERCC5, ERCC6, ERCC6L, ERCC6L2, ERCC6L2-AS1, ERCC8, EREG, ERF, ERG, ERG28, ERGIC1,
ERGIC2, ERGIC3, ERH, ERI1, ERI2, ERI3, ERICH1, ERICH3, ERICH5, ERICH6, ERICH6B, ERLEC1, ERLIN1, ERLIN2, ERMAP, ERMARD, ERMP1, ERN1, ERN2, ERO1A, ERO1B, ERP29, ERP44, ERRFI1, ERV3-1,
ERVK13-1, ERVMER34-1, ESAM, ESCO1, ESCO2, ESD, ESF1, ESPL1, ESPN, ESPNL, ESR2, ESRP1, ESRP2, ESRRA, ESRRG, ESS2, ESX1, ESYT1, ESYT2, ESYT3, ETAA1, ETF1, ETFA, ETFB, ETFDH,
ETFRF1, ETHE1, ETNK1, ETNK2, ETNPPL, ETS1, ETS2, ETV1, ETV3, ETV4, ETV5, ETV6, ETV7, EVA1B, EVA1C, EVC, EVC2, EVI5L, EWSR1, EXD1, EXD2, EXD3, EXO1, EXO5, EXOC1,
EXOC2, EXOC3, EXOC3-AS1, EXOC3L2, EXOC4, EXOC5, EXOC6B, EXOC7, EXOC8, EXOG, EXOSC1, EXOSC10, EXOSC2, EXOSC3, EXOSC4, EXOSC5, EXOSC6, EXOSC7, EXOSC8, EXOSC9, EXPH5, EXT1, EXT2, EXTL1, EXTL2,
EXTL3, EYA1, EYA2, EYA3, EYA4, EZH1, EZH2, EZR, F11R, F13A1, F2R, F2RL1, F3, F5, FA2H, FAAH, FAAH2, FAAP100, FAAP24, FABP3, FABP5, FABP5P3, FABP6, FABP7, FADD,
FADS1, FADS2, FADS3, FADS6, FAF1, FAF2, FAH, FAHD1, FAHD2A, FAHD2B, FAIM, FAIM2, FAM110A, FAM110B, FAM110C, FAM111A, FAM111B, FAM114A1, FAM114A2, FAM117A, FAM117B, FAM120A, FAM120A2P, FAM120AOS, FAM120B,
FAM120C, FAM124A, FAM131A, FAM131B, FAM131C, FAM133A, FAM133B, FAM135A, FAM135B, FAM13A, FAM13B, FAM13C, FAM149A, FAM149B1, FAM151B, FAM156A, FAM161A, FAM161B, FAM162A, FAM162B, FAM163A, FAM167A, FAM167B, FAM168A, FAM168B,
FAM169A, FAM171A1, FAM171A2, FAM171B, FAM174A, FAM174C, FAM177A1, FAM181B, FAM184B, FAM185A, FAM193B, FAM199X, FAM201A, FAM204A, FAM20A, FAM20B, FAM20C, FAM215A, FAM216A, FAM217A, FAM217B, FAM218A, FAM219A, FAM219B, FAM220A,
FAM221A, FAM221B, FAM222A, FAM222B, FAM227B, FAM229B, FAM234A, FAM234B, FAM241A, FAM241B, FAM24B, FAM24B-CUZD1, FAM32A, FAM3A, FAM3B, FAM3C, FAM43A, FAM43B, FAM47E, FAM47E-STBD1, FAM50A, FAM50B, FAM53A, FAM53B, FAM53C,
FAM66B, FAM66C, FAM66D, FAM66E, FAM76A, FAM76B, FAM78A, FAM78B, FAM81A, FAM86B1, FAM86B2, FAM86C1P, FAM86C2P, FAM86DP, FAM86EP, FAM86FP, FAM86HP, FAM89A, FAM89B, FAM8A1, FAM91A1, FAN1, FANCA, FANCB, FANCC,
FANCD2, FANCE, FANCF, FANCG, FANCI, FANCL, FANCM, FANK1, FAR1, FARP1, FARP2, FARS2, FARSA, FARSB, FAS, FAS-AS1, FASN, FASTK, FASTKD1, FASTKD2, FASTKD3, FASTKD5, FAT1, FAT4, FAU,
FAXC, FAXDC2, FBF1, FBH1, FBL, FBLIM1, FBLL1, FBLN1, FBLN2, FBLN5, FBLN7, FBN1, FBN2, FBN3, FBP1, FBRSL1, FBXL12, FBXL13, FBXL14, FBXL15, FBXL16, FBXL17, FBXL18, FBXL19, FBXL19-AS1,
FBXL2, FBXL20, FBXL21P, FBXL3, FBXL4, FBXL5, FBXL6, FBXL7, FBXL8, FBXL9P, FBXO10, FBXO11, FBXO15, FBXO16, FBXO17, FBXO2, FBXO21, FBXO22, FBXO24, FBXO25, FBXO27, FBXO28, FBXO3, FBXO30, FBXO31,
FBXO32, FBXO33, FBXO34, FBXO36, FBXO38, FBXO39, FBXO4, FBXO41, FBXO42, FBXO43, FBXO44, FBXO45, FBXO46, FBXO48, FBXO5, FBXO6, FBXO7, FBXO8, FBXO9, FBXW11, FBXW2, FBXW4, FBXW5, FBXW7, FBXW8,
FBXW9, FCF1, FCGRT, FCHO1, FCHO2, FCHSD1, FCHSD2, FCSK, FDFT1, FDPS, FDX1, FDX2, FDXACB1, FDXR, FECH, FEM1A, FEM1B, FEM1C, FEN1, FER, FER1L5, FERD3L, FERMT1, FERMT2, FERMT3,
FERRY3, FES, FEV, FEZ1, FEZ2, FEZF1, FEZF2, FFAR4, FGD1, FGD3, FGD6, FGF10, FGF11, FGF12, FGF13, FGF14, FGF14-IT1, FGF18, FGF19, FGF2, FGF20, FGF22, FGF23, FGF3, FGF4,
FGF5, FGF6, FGF8, FGF9, FGFBP3, FGFR1, FGFR1OP2, FGFR2, FGFR3, FGFR4, FGFRL1, FGGY, FGR, FH, FHAD1, FHIP1A, FHIP1B, FHIP2A, FHIP2B, FHIT, FHL1, FHL3, FHOD1, FHOD3, FIBCD1,
FIBIN, FIBP, FICD, FIG4, FIGLA, FIGN, FIGNL1, FIMP1, FIP1L1, FIRRM, FIS1, FITM2, FIZ1, FJX1, FKBP10, FKBP11, FKBP14, FKBP15, FKBP1A, FKBP1A-SDCBP2, FKBP1B, FKBP2, FKBP3, FKBP4, FKBP5,
FKBP7, FKBP8, FKBP9, FKBPL, FKRP, FKTN, FLAD1, FLCN, FLII, FLJ13224, FLJ16779, FLJ21408, FLJ22184, FLJ30679, FLJ33534, FLJ33581, FLJ36777, FLJ37035, FLJ42351, FLJ44511, FLNA, FLNB, FLNC, FLOT2, FLRT2,
FLT1, FLT3, FLT3LG, FLT4, FLVCR1, FLVCR1-DT, FLVCR2, FLYWCH1, FLYWCH2, FMC1, FMN1, FMN2, FMNL1, FMNL2, FMNL3, FMO5, FMR1, FN1, FN3K, FN3KRP, FNBP1, FNBP1L, FNBP4, FNDC1, FNDC11,
FNDC3A, FNDC3B, FNDC4, FNDC5, FNDC8, FNIP1, FNIP2, FNTA, FNTB, FOCAD, FOS, FOSB, FOSL1, FOSL2, FOXA1, FOXA2, FOXA3, FOXB1, FOXB2, FOXC2, FOXD1, FOXD2, FOXD3, FOXD4, FOXE1,
FOXE3, FOXF1, FOXF2, FOXG1, FOXH1, FOXI2, FOXI3, FOXJ1, FOXJ2, FOXJ3, FOXK1, FOXK2, FOXL1, FOXL2, FOXL2NB, FOXM1, FOXN2, FOXN3, FOXN4, FOXO1, FOXO3, FOXO4, FOXP1, FOXP2, FOXP4,
FOXQ1, FOXRED1, FOXRED2, FOXS1, FPGS, FPGT, FPGT-TNNI3K, FRA10AC1, FRAT1, FRAT2, FREM1, FREM2, FREM3, FRG1, FRG1BP, FRMD3, FRMD4A, FRMD4B, FRMD5, FRMD6-AS1, FRMD8, FRMPD1, FRMPD4, FRRS1, FRRS1L,
FRS2, FRS3, FRY, FRYL, FRZB, FSAF1, FSCN1, FSD1, FSD1L, FSIP1, FSIP2, FST, FSTL1, FSTL4, FSTL5, FTCDNL1, FTH1, FTL, FTO, FTSJ1, FTX, FUBP1, FUBP3, FUCA1, FUCA2,
FUNDC1, FUNDC2, FUOM, FUS, FUT2, FUT4, FUT9, FUZ, FXN, FXR1, FXR2, FXYD3, FXYD5, FXYD6, FXYD6-FXYD2, FXYD7, FYB2, FYCO1, FYN, FYTTD1, FZD1, FZD10, FZD2, FZD3, FZD4,
FZD5, FZD6, FZD7, FZD8, FZD9, FZR1, G0S2, G2E3, G3BP1, G3BP2, G6PC3, G6PD, GAA, GAB1, GAB2, GAB3, GAB4, GABARAP, GABARAPL1, GABARAPL2, GABBR2, GABPA, GABPB1, GABPB1-IT1, GABPB2,
GABRA1, GABRA2, GABRA3, GABRA4, GABRA5, GABRB1, GABRB2, GABRB3, GABRD, GABRE, GABRG1, GABRG2, GABRG3, GABRQ, GAD2, GADD45A, GADD45B, GADD45G, GADD45GIP1, GADL1, GAK, GAL, GAL3ST1, GAL3ST3, GAL3ST4,
GALC, GALE, GALK1, GALK2, GALM, GALNS, GALNT10, GALNT11, GALNT12, GALNT13, GALNT14, GALNT16, GALNT18, GALNT2, GALNT3, GALNT4, GALNT5, GALNT6, GALNT7, GALNT9, GALNTL6, GALR1, GALR2, GALR3, GALT,
GAMT, GAN, GANAB, GANC, GAP43, GAPDH, GAPDHS, GAPVD1, GAR1, GAREM1, GAREM2, GARIN1A, GARIN5A, GARRE1, GARS1, GART, GAS1, GAS2, GAS2L1, GAS2L3, GAS5, GAS6, GAS7, GASK1A, GATA2,
GATA4, GATA5, GATA6, GATAD1, GATAD2A, GATAD2B, GATB, GATC, GATD1, GATD3, GATM, GBA1, GBA1LP, GBA2, GBE1, GBF1, GBGT1, GBX1, GBX2, GCA, GCAT, GCC1, GCC2, GCDH, GCFC2,
GCGR, GCH1, GCHFR, GCKR, GCLC, GCLM, GCM2, GCN1, GCNT2, GCOM1, GCSAM, GCSH, GDAP1, GDAP1L1, GDAP2, GDE1, GDF1, GDF10, GDF11, GDF6, GDF9, GDI1, GDI2, GDPD1, GDPD2,
GDPD5, GDPGP1, GEM, GEMIN2, GEMIN4, GEMIN5, GEMIN6, GEMIN7, GEMIN8, GEMIN8P4, GEN1, GET3, GET4, GFER, GFI1B, GFM1, GFM2, GFOD1, GFOD2, GFPT1, GFPT2, GFRA1, GFRA2, GFRA3, GGA1,
GGA2, GGA3, GGCT, GGCX, GGH, GGN, GGNBP2, GGPS1, GGT7, GGTA1P, GH1, GHDC, GHITM, GHR, GHSR, GID4, GID8, GIGYF2, GIMAP4, GIN1, GINM1, GINS1, GINS2, GINS3, GINS4,
GIPC1, GIPC2, GIPC3, GIPR, GIT1, GIT2, GJA1, GJA3, GJA4, GJA5, GJB2, GJB3, GJB6, GJC1, GJC3, GJD2, GJD3, GK, GK5, GKAP1, GLA, GLB1, GLB1L, GLB1L2, GLB1L3,
GLCCI1, GLCE, GLDC, GLDN, GLE1, GLG1, GLI1, GLI3, GLI4, GLIPR1L1, GLIPR1L2, GLIPR2, GLIS3, GLMN, GLMP, GLO1, GLOD4, GLOD5, GLP1R, GLRA1, GLRA3, GLRA4, GLRB, GLRX, GLRX2,
GLRX3, GLRX5, GLS, GLS2, GLT1D1, GLT8D1, GLT8D2, GLTP, GLTPD2, GLUD1, GLUL, GLYATL1, GLYCTK, GLYR1, GM2A, GMCL1, GMDS, GMEB1, GMEB2, GMFB, GMIP, GMNC, GMNN, GMPPA, GMPPB,
GMPR, GMPR2, GMPS, GNA11, GNA12, GNA13, GNA14, GNAI1, GNAI3, GNAL, GNAO1, GNAQ, GNAS, GNAZ, GNB1, GNB1L, GNB2, GNB4, GNG10, GNG11, GNG12, GNG13, GNG2, GNG3, GNG4,
GNG5, GNG7, GNG8, GNGT2, GNL2, GNL3L, GNMT, GNPAT, GNPDA1, GNPDA2, GNPNAT1, GNPTAB, GNPTG, GNRHR2, GNS, GOLGA1, GOLGA2, GOLGA3, GOLGA4, GOLGA5, GOLGA7, GOLGA7B, GOLGA8A, GOLGA8B, GOLGB1,
GOLIM4, GOLM1, GOLM2, GOLPH3, GOLPH3L, GOLT1A, GOLT1B, GON4L, GON7, GOPC, GORAB, GORASP1, GORASP2, GOSR1, GOSR2, GOT1, GOT2, GP1BB, GP5, GPAA1, GPALPP1, GPAM, GPAT3, GPAT4, GPATCH1,
GPATCH11, GPATCH2, GPATCH2L, GPATCH3, GPATCH4, GPATCH8, GPBP1, GPBP1L1, GPC1, GPC2, GPC3, GPC4, GPC5, GPCPD1, GPD1L, GPD2, GPER1, GPHA2, GPHN, GPHRA, GPHRB, GPI, GPKOW, GPM6A, GPM6B,
GPN1, GPN2, GPN3, GPNMB, GPR101, GPR107, GPR108, GPR12, GPR135, GPR137, GPR137B, GPR137C, GPR139, GPR143, GPR148, GPR149, GPR150, GPR153, GPR155, GPR157, GPR158, GPR160, GPR161, GPR162, GPR173,
GPR176, GPR180, GPR19, GPR20, GPR27, GPR3, GPR37, GPR37L1, GPR39, GPR4, GPR45, GPR50, GPR6, GPR62, GPR63, GPR68, GPR75, GPR75-ASB3, GPR78, GPR83, GPR85, GPR88, GPRASP1, GPRASP2, GPRASP3,
GPRC5A, GPRC5B, GPRC5C, GPRIN1, GPRIN2, GPRIN3, GPS1, GPS2, GPSM1, GPSM2, GPT2, GPX1, GPX2, GPX3, GPX4, GPX7, GPX8, GRAMD1A, GRAMD1B, GRAMD1C, GRAMD2A, GRB10, GRB14, GRB2, GRB7,
GREB1L, GREM1, GREM2, GRHL1, GRHL2, GRHL3, GRIA1, GRIA2, GRIA3, GRIA4, GRID1, GRID2, GRIK1, GRIK3, GRIN1, GRIN2A, GRIN2B, GRIN2C, GRIN2D, GRIN3A, GRIN3B, GRINA, GRIPAP1, GRK2, GRK3,
GRK4, GRK5, GRK6, GRM1, GRM2, GRM3, GRM4, GRM6, GRM7, GRM8, GRN, GRP, GRPEL1, GRPEL2, GRSF1, GRTP1, GRWD1, GSAP, GSC, GSC2, GSDMD, GSDME, GSG1L, GSK3A, GSK3B,
GSN, GSPT1, GSPT2, GSR, GSS, GSTA4, GSTCD, GSTK1, GSTM1, GSTM2, GSTM3, GSTM4, GSTM5, GSTO1, GSTO2, GSTP1, GSTT1, GSTZ1, GSX1, GSX2, GTF2A1, GTF2A2, GTF2B, GTF2E1, GTF2E2,
GTF2F1, GTF2F2, GTF2H1, GTF2H3, GTF2H5, GTF2I, GTF2IRD1, GTF3A, GTF3C1, GTF3C2, GTF3C3, GTF3C4, GTF3C5, GTF3C6, GTPBP1, GTPBP10, GTPBP2, GTPBP3, GTPBP4, GTPBP8, GTSE1, GTSE1-DT, GUCA1B, GUCD1, GUCY1A1,
GUCY1A2, GUCY1B1, GUCY2D, GUF1, GUK1, GULP1, GUSB, GUSBP1, GUSBP11, GUSBP2, GUSBP4, GUSBP5, GXYLT1, GXYLT2, GYG1, GYG2, GYG2P1, GYPC, GYS1, H1-0, H1-10, H1-10-AS1, H1-2, H1-3, H1-4,
H1-5, H1-8, H2AC11, H2AC12, H2AC13, H2AC15, H2AC16, H2AC17, H2AC20, H2AC21, H2AC25, H2AC4, H2AC6, H2AC7, H2AC8, H2AJ, H2AX, H2AZ1, H2AZ2, H2BC10, H2BC11, H2BC12, H2BC13, H2BC15, H2BC17,
H2BC21, H2BC26, H2BC4, H2BC5, H2BC7, H2BC8, H2BC9, H3-3A, H3-3B, H3C1, H3C10, H3C11, H3C12, H3C2, H3C4, H3C6, H3C7, H3C8, H3P6, H4C1, H4C11, H4C13, H4C16, H4C2, H4C3,
H4C5, H4C6, H4C8, H4C9, H6PD, HAAO, HABP4, HACD1, HACD2, HACD3, HACD4, HACE1, HACL1, HACL2, HADH, HADHA, HADHB, HAGH, HAGHL, HAND1, HAND2, HAND2-AS1, HAP1, HAPLN1, HAPLN3,
HAPLN4, HAPSTR1, HAR1A, HAR1B, HARBI1, HARS1, HARS2, HAS2, HAS2-AS1, HAS3, HASPIN, HAT1, HAUS1, HAUS2, HAUS3, HAUS4, HAUS5, HAUS6, HAUS7, HAUS8, HAX1, HBEGF, HBM, HBP1, HBQ1,
HBS1L, HBZ, HCCS, HCFC1, HCFC1R1, HCFC2, HCG11, HCG18, HCG25, HCG4, HCK, HCN1, HCN2, HCN3, HCN4, HCRT, HCRTR1, HCRTR2, HCST, HDAC1, HDAC10, HDAC11, HDAC2, HDAC3, HDAC4,
HDAC5, HDAC6, HDAC7, HDAC8, HDAC9, HDDC2, HDDC3, HDGF, HDGFL2, HDGFL3, HDHD2, HDHD3, HDHD5-AS1, HDIP1, HDLBP, HDX, HEATR1, HEATR3, HEATR5A, HEATR5B, HEATR6, HEBP1, HEBP2, HECA, HECTD1,
HECTD2, HECTD3, HECTD4, HECW1, HECW2, HEG1, HELB, HELLS, HELQ, HELT, HELZ, HELZ2, HEMK1, HEMK2, HENMT1, HEPN1, HERC1, HERC2P2, HERC3, HERC4, HERC5, HERC6, HERPUD1, HERPUD2, HES1,
HES2, HES3, HES4, HES5, HES6, HES7, HEXA, HEXA-AS1, HEXB, HEXD, HEXIM1, HEXIM2, HEY1, HEY2, HEYL, HFE, HFM1, HGFAC, HGS, HGSNAT, HHAT, HHEX, HHIP, HHIPL1, HIBADH,
HIBCH, HIC1, HIC2, HID1, HIF1A, HIF1AN, HIF3A, HIGD1A, HIGD2A, HIGD2B, HIKESHI, HILPDA, HINFP, HINT1, HINT2, HINT3, HIP1, HIP1R, HIPK1, HIPK2, HIPK3, HIRA, HIRIP3, HIVEP1, HIVEP2,
HIVEP3, HJURP, HK2, HLA-DRB6, HLA-E, HLA-H, HLA-L, HLCS, HLF, HLTF, HLX, HM13, HMBOX1, HMBS, HMCES, HMCN1, HMG20A, HMG20B, HMGA1, HMGA2, HMGB1, HMGB2, HMGB3, HMGCL, HMGCLL1,
HMGCR, HMGCS1, HMGN1, HMGN2, HMGN3, HMGN4, HMGN5, HMGXB3, HMGXB4, HMMR, HMOX1, HMOX2, HMSD, HMX1, HMX2, HMX3, HNF1B, HNRNPA0, HNRNPA1, HNRNPA1L2, HNRNPA1P10, HNRNPA2B1, HNRNPA3, HNRNPAB, HNRNPC,
HNRNPD, HNRNPDL, HNRNPF, HNRNPH1, HNRNPH2, HNRNPH3, HNRNPK, HNRNPL, HNRNPLL, HNRNPM, HNRNPR, HNRNPU, HNRNPUL1, HNRNPUL2, HNRNPUL2-BSCL2, HOATZ, HOMER1, HOMER2, HOMER3, HOMEZ, HOOK1, HOOK2, HOOK3, HORMAD2, HOTAIRM1,
HOTTIP, HOXA1, HOXA11, HOXA11-AS, HOXA13, HOXA2, HOXA4, HOXA5, HOXA6, HOXA7, HOXA9, HOXB1, HOXB13, HOXB2, HOXB4, HOXB5, HOXB7, HOXB9, HOXC10, HOXC11, HOXC12, HOXC13, HOXC4, HOXC5, HOXC6,
HOXC9, HOXD1, HOXD10, HOXD11, HOXD12, HOXD13, HOXD3, HOXD4, HOXD8, HOXD9, HP1BP3, HPCA, HPCAL1, HPCAL4, HPD, HPDL, HPF1, HPGD, HPN, HPRT1, HPS1, HPS3, HPS4, HPS5, HPS6,
HPSE, HPSE2, HR, HRAS, HRC, HRH2, HRH3, HRK, HROB, HS1BP3, HS2ST1, HS3ST1, HS3ST2, HS3ST3A1, HS3ST3B1, HS3ST4, HS3ST6, HS6ST1, HS6ST3, HSBP1, HSBP1L1, HSCB, HSD11B1L, HSD11B2, HSD17B10,
HSD17B11, HSD17B12, HSD17B14, HSD17B4, HSD17B7, HSD3B7, HSD52, HSDL1, HSDL2, HSF1, HSF2, HSF2BP, HSF4, HSP90AA1, HSP90AB1, HSP90B1, HSPA12A, HSPA12B, HSPA13, HSPA14, HSPA1L, HSPA2, HSPA4, HSPA4L, HSPA5,
HSPA6, HSPA7, HSPA8, HSPA9, HSPB1, HSPB6, HSPB8, HSPB9, HSPBAP1, HSPBP1, HSPD1, HSPE1, HSPE1-MOB4, HSPG2, HSPH1, HTATIP2, HTATSF1, HTR1A, HTR1B, HTR1E, HTR2C, HTR3A, HTR5A, HTR6, HTR7,
HTR7P1, HTRA1, HTRA2, HTRA3, HTRA4, HTT, HTT-AS, HUNK, HUS1, HUWE1, HVCN1, HYAL2, HYAL3, HYCC1, HYCC2, HYDIN, HYI, HYKK, HYMAI, HYOU1, HYPK, IAH1, IARS1, IARS2, IBA57,
IBTK, ICA1, ICA1L, ICAM1, ICAM5, ICE1, ICE2, ICMT, ICOSLG, ID1, ID2, ID3, ID4, IDE, IDH1, IDH2, IDH3A, IDH3B, IDH3G, IDI1, IDNK, IDS, IDUA, IER3, IER3IP1,
IER5, IER5L, IFFO1, IFFO2, IFI27L1, IFI27L2, IFI30, IFI35, IFI6, IFIH1, IFIT5, IFITM10, IFITM2, IFNAR1, IFNAR2, IFNGR1, IFNGR2, IFNLR1, IFRD1, IFRD2, IFT122, IFT140, IFT172, IFT20, IFT22,
IFT25, IFT27, IFT38, IFT43, IFT46, IFT52, IFT57, IFT74, IFT80, IFT81, IFT88, IFTAP, IGBP1, IGDCC3, IGDCC4, IGF1R, IGF2-AS, IGF2BP1, IGF2BP2, IGF2BP3, IGF2R, IGFBP1, IGFBP2, IGFBP3, IGFBP4,
IGFBP5, IGFBP6, IGFBP7, IGFBPL1, IGFLR1, IGHMBP2, IGLON5, IGSF1, IGSF21, IGSF3, IGSF8, IGSF9, IGSF9B, IHH, IK, IKBIP, IKBKB, IKBKE, IKZF1, IKZF2, IKZF3, IKZF4, IKZF5, IL10RA, IL10RB,
IL11, IL12A, IL12B, IL12RB2, IL13, IL13RA1, IL15, IL15RA, IL16, IL17B, IL17C, IL17D, IL17RA, IL17RB, IL17RC, IL17RD, IL17RE, IL17REL, IL1RAP, IL1RAPL1, IL1RAPL2, IL20RA, IL27, IL27RA, IL36R

Link: http://www.ncbi.nlm.nih.gov/gene/9682
